Organism: Danio rerio
Source: Alliance of Genome Resources disease annotations
Evidence codes: IEA electronic annotation

Associated genes (6):
- col17a1b (collagen, type XVII, alpha 1b): implicated via orthology, IEA based on Col17a1 (Mmu)
- itgb4 (integrin subunit beta 4): implicated via orthology, IEA based on Itgb4 (Mmu)
- col17a1a (collagen, type XVII, alpha 1a): implicated via orthology, IEA based on Col17a1 (Mmu)
- lamb3 (laminin subunit beta 3): implicated via orthology, IEA based on Lamb3 (Mmu)
- lama3 (laminin subunit alpha 3): implicated via orthology, IEA based on Lama3 (Mmu)
- lamc2 (laminin subunit gamma 2): implicated via orthology, IEA based on Lamc2 (Mmu)

Disease: junctional epidermolysis bullosa non-Herlitz type
A junctional epidermolysis bullosa characterized by skin and mucosal blistering, nail dystrophy or nail absence and enamel hypoplasia and that has material basis in homozygous or compound heterozygous mutation in several genes including COL17A1, ITGB4 and the 3 genes that encode the subunits of laminin-5: LAMA3, LAMB3, and LAMC2. The non-Herlitz type is less severe than the related Herlitz type of junctional epidermolysis bullosa.
Identifier: DOID:0060738
Synonyms: epidermolysis bullosa junctionalis, Disentis type; epidermolysis bullosa junctionalis, non-Herlitz type; epidermolysis bullosa junctionalis, severe nonlethal; generalized junctional epidermolysis bullosa, non-Herlitz type; JEB-nH gen; JEN-nH
Parent terms: is a autosomal recessive disease; is a junctional epidermolysis bullosa
